# MYOZ3

Organism: Homo sapiens
Source: Harmonizome dataset Pathway Commons Protein-Protein Interactions
Set type: interacting protein
Association: protein-protein associations from low-throughput or high-throughput protein-protein interaction data
Measurement: association by data aggregation

myozenin 3. The protein encoded by this gene is specifically expressed in the skeletal muscle, and belongs to the myozenin family. Members of this family function as calcineurin-interacting proteins that help tether calcineurin to the sarcomere of cardiac and skeletal muscle. They play an important role in modulation of calcineurin signaling. [provided by RefSeq, Apr 2012] (NCBI Entrez Gene Database, 91977)

Genes (9):
- PDLIM3 (PDZ and LIM domain 3)
- TCAP (titin-cap)
- PPP3CB (protein phosphatase 3 catalytic subunit beta)
- ACTN2 (actinin alpha 2)
- FLNC (filamin C)
- LDB3 (LIM domain binding 3)
- PPP3CA (protein phosphatase 3 catalytic subunit alpha)
- MAPK6 (mitogen-activated protein kinase 6)
- ACTN1 (actinin alpha 1)

Link: http://www.ncbi.nlm.nih.gov/gene/91977
